Disease: Dursun-Ozgul neurodevelopmental syndrome
Species: Mus musculus
Database: Alliance of Genome Resources disease annotations
Description: An autosomal recessive intellectual developmental disorder characterized by varying degrees of developmental disability, epilepsy, and movement disorders that has material basis in homozygous mutation in the ELFN1 gene on chromosome 7p22.
Identifier: DOID:0070792
Synonyms: DONDS
Parent terms: is a autosomal recessive intellectual developmental disorder
Evidence codes: IEA electronic annotation

Associated genes (1):
- Elfn1 (leucine rich repeat and fibronectin type III, extracellular 1): implicated via orthology, IEA based on ELFN1 (Hsa)
